Gap junction alpha-4 protein (Cx37)
Therapeutic Target Database, literature-reported target

Gene: GJA4
Synonyms: Connexin-37
Class: Gap junction-forming connexin
Function: One gap junction consists of a cluster of closely packed pairs of transmembrane channels, the connexons, through which materials of low MW diffuse from one cell to a neighboring cell.

Drugs by highest clinical status
Investigative: octanol (inhibitor)
